microRNA set: Atp5e
Species: Mus musculus
Database: miEAA, NPInter mature

microRNAs (2):
- mmu-miR-205-5p
- mmu-miR-488-3p
